autoimmune thrombocytopenic purpura
Drosophila melanogaster, Alliance of Genome Resources disease annotations

A primary thrombocytopenia that involves relatively few platelets in blood as a result of autoantibodies.

Identifier: DOID:8924
Synonyms: AITP; Autoimmune Thrombocytopenia; autoimmune thrombocytopenias; autoimmune thrombocytopenic purpuras; idiopathic thrombocytopenic purpura; Idiopathic Thrombocytopenic Purpuras
Parent terms: is a primary thrombocytopenia; is a Thrombocytopenic Purpura
Evidence codes: IEA electronic annotation

Associated genes (1):
- mys (myospheroid): implicated via orthology, IEA based on ITGB3 (Hsa)
